Disease: developmental and epileptic encephalopathy 94
Species: Mus musculus
Database: Alliance of Genome Resources disease annotations
Description: A developmental and epileptic encephalopathy characterized by onset of multiple seizure types in the first few years of life and associated with poor prognosis and that has material basis in heterozygous mutation in the CHD2 gene on chromosome 15q26.
Identifier: DOID:0081325
Synonyms: CHD2-related disorder; DEE94
Parent terms: is a developmental and epileptic encephalopathy
Evidence codes: IEA electronic annotation

Associated genes (1):
- Chd2 (chromodomain helicase DNA binding protein 2): implicated via orthology, IEA based on CHD2 (Hsa)
